kinetochore binding
Canis lupus familiaris, Gene Ontology annotations

Binding to a kinetochore, a proteinaceous structure on a condensed chromosome, beside the centromere, to which the spindle fibers are attached.

Identifier: GO:0043515
Parent terms: is a binding
Aspect: molecular function
Evidence codes: IBA biological aspect of ancestor; IEA electronic annotation

Genes annotated directly (5):
- MAD1L1 (mitotic arrest deficient 1 like 1): enables, IEA
- CENPH (centromere protein H): enables, IBA; IEA
- CENPE (centromere protein E): enables, IEA
- SPDL1 (spindle apparatus coiled-coil protein 1): enables, IBA; IEA
- CLASP1 (cytoplasmic linker associated protein 1): enables, IBA; IEA
